# PES1

Organism: Homo sapiens
Source: Harmonizome dataset Pathway Commons Protein-Protein Interactions
Set type: interacting protein
Association: protein-protein associations from low-throughput or high-throughput protein-protein interaction data
Measurement: association by data aggregation

pescadillo ribosomal biogenesis factor 1. This gene encodes a nuclear protein that contains a breast cancer associated gene 1 (BRCA1) C-terminal interaction domain. The encoded protein interacts with BOP1 and WDR12 to form the PeBoW complex, which plays a critical role in cell proliferation via pre-rRNA processing and 60S ribosomal subunit maturation. Expression of this gene may play an important role in breast cancer proliferation and tumorigenicity. Alternatively spliced transcript variants encoding multiple isoforms have been observed for this gene. Pseudogenes of this gene are located on the long arm of chromosome 4 and the short arm of chromosome 9. [provided by RefSeq, Aug 2011] (NCBI Entrez Gene Database, 23481)

Genes (1273):
A1CF, AARS1, ABCE1, ABCF1, ABT1, ACAD11, ACAT1, ACIN1, ACLY, ACO2, ACOT9, ACP1, ACSM3, ACTB, ACTC1, ACTN1, ACTN3, ACTN4, ACTR2, ACTR3, ADAMTSL4, ADD1, ADD3, ADNP, AFDN,
AGBL1, AGFG1, AGPS, AHNAK, AIFM1, AIMP1, AIMP2, AK2, AKAP1, AKAP8, AKAP8L, AKAP9, AKR7A2, ALDH18A1, ALYREF, ANAPC5, ANKFY1, ANKHD1, ANKRD17, ANXA1, ANXA2, AP2A1, AP2B1, AP2M1, AP2S1,
API5, APOBEC3C, APOE, APRT, ARF5, ARHGEF2, ARL2, ARPC2, ARPC3, ARPC4, ARRB1, ARRB2, ASB2, ASCC2, ASCC3, ASF1A, ASF1B, ASNS, ASPH, ATAD2, ATAD3A, ATG2A, ATG2B, ATIC, ATP2A3,
ATP5F1A, ATP5F1B, ATP5F1C, ATP5F1D, ATP5ME, ATP5PB, ATP5PD, ATP5PO, ATXN2L, AUH, BAG2, BAZ1B, BCAS2, BCLAF1, BDH1, BICD1, BLMH, BLVRB, BMS1, BOLA2, BOP1, BRD8, BUB3, BUD23, BYSL,
C19orf53, C1QBP, CACYBP, CAD, CALR, CALU, CAMSAP3, CAND1, CAPN1, CAPNS1, CAPRIN1, CAPZB, CAVIN1, CAVIN3, CBL, CBX3, CCAR1, CCDC106, CCDC59, CCDC86, CCT2, CCT3, CCT4, CCT5, CCT6A,
CCT7, CCT8, CD2AP, CDC16, CDC42, CDC5L, CDK1, CDK2AP1, CEBPZ, CELF1, CENPV, CFL1, CGN, CHCHD1, CHCHD3, CHD3, CHD4, CHERP, CHLSN, CHM, CHMP2A, CHMP4B, CHTF18, CIRBP, CKAP4,
CKAP5, CLASP2, CLCF1, CLIC1, CLPB, CLTA, CLTC, CMAS, CNBP, CNN1, CNOT1, CNP, COASY, COBLL1, COL17A1, COLGALT1, COPB2, COPG2, CORO1C, CPSF1, CPSF2, CPSF6, CPSF7, CPT1A, CRKL,
CRYBG1, CSDE1, CSE1L, CSNK1A1, CSNK2B, CSTF1, CSTF2, CSTF3, CTCF, CTNNB1, CTNND1, CTSD, CTSH, CTTN, CUL3, CWC15, CWC27, CYCS, DAP3, DARS1, DAZAP1, DBN1, DBR1, DDB1, DDB2,
DDOST, DDRGK1, DDX1, DDX17, DDX18, DDX20, DDX21, DDX23, DDX27, DDX28, DDX39A, DDX39B, DDX3X, DDX3Y, DDX41, DDX42, DDX47, DDX5, DDX50, DDX54, DDX55, DDX56, DDX6, DECR1, DHCR24,
DHX15, DHX16, DHX30, DHX38, DHX9, DIAPH1, DICER1, DIMT1, DIS3, DKC1, DLGAP4, DNAH1, DNAJA1, DNAJA2, DNAJA3, DNAJB11, DNAJB2, DNAJB6, DNAJC13, DNAJC7, DNAJC9, DNM2, DNMT1, DNTTIP1, DNTTIP2,
DPY30, DRG1, DTYMK, DUS3L, DYNC1H1, EBNA1BP2, EDC4, EEF1A2, EEF1B2, EEF1D, EEF1E1, EEF1G, EEF2, EFTUD2, EHHADH, EIF2AK2, EIF2S1, EIF2S2, EIF2S3, EIF3A, EIF3B, EIF3C, EIF3D, EIF3E, EIF3F,
EIF3G, EIF3H, EIF3I, EIF3K, EIF3L, EIF3M, EIF4A1, EIF4A3, EIF4B, EIF4E, EIF4G1, EIF4G2, EIF4H, ELAVL1, EMD, EMG1, EML4, ENO1, EPB41, EPB41L1, EPB41L2, EPB41L5, EPN1, EPRS1, EPS15,
EPS15L1, ERI1, ERLIN1, ERLIN2, ESD, ESF1, ESR1, ESR2, ESRP2, ESYT1, ESYT2, ETF1, ETV5, EWSR1, EXOSC1, EXOSC10, EXOSC2, EXOSC4, EXOSC5, EXOSC6, EXOSC7, EXOSC9, FAM120A, FAR1, FARP1,
FARSB, FASN, FASTKD2, FBL, FEN1, FERMT3, FGFBP1, FHOD1, FIP1L1, FKBP4, FLG, FLNA, FLNB, FLNC, FLOT1, FMR1, FN1, FSCN1, FTSJ3, FUBP1, FUBP3, FUS, FXR1, G3BP1, G3BP2,
GALK1, GANAB, GAPDH, GAR1, GART, GCFC2, GCN1, GEMIN2, GEMIN4, GEMIN5, GFAP, GIGYF1, GLRX3, GMPS, GNAI3, GNB1L, GNB3, GNL2, GNL3, GOLGA3, GOLGA4, GOLGA7, GP1BB, GPATCH4, GPKOW,
GRB2, GRB7, GRSF1, GRWD1, GSN, GSPT1, GSTK1, GSTP1, GTF2B, GTF2E1, GTF2E2, GTF2I, GTF3C1, GTF3C2, GTF3C4, GTF3C5, GTPBP1, GTPBP10, GTPBP4, GUF1, H1-0, H1-1, H1-10, H1-2, H1-3,
H1-4, H1-5, H2BC13, H3-3A, H3-4, H3C2, H4C6, HACD3, HADHA, HADHB, HARS1, HARS2, HBA2, HBE1, HBG1, HBG2, HBZ, HCFC1, HCFC2, HDAC11, HDLBP, HEATR1, HEATR4, HEXIM1, HEXIM2,
HHIP, HIP1, HIP1R, HJURP, HK2, HKDC1, HMGA1, HMGB1, HMGB2, HMGB3, HNF4A, HNRNPA0, HNRNPA1, HNRNPA2B1, HNRNPA3, HNRNPAB, HNRNPC, HNRNPD, HNRNPDL, HNRNPF, HNRNPH1, HNRNPH2, HNRNPH3, HNRNPK, HNRNPL,
HNRNPLL, HNRNPM, HNRNPR, HNRNPU, HNRNPUL2, HP1BP3, HPSE, HR, HSD17B10, HSD17B12, HSD17B4, HSP90AA1, HSP90AB1, HSPA1B, HSPA5, HSPA6, HSPA8, HSPA9, HSPB1, HSPD1, HSPE1, HTATSF1, HUWE1, IARS1, IFI16,
IGF2BP1, IGF2BP2, IGF2BP3, IGF2R, IGHG1, IK, IKZF1, ILF2, ILF3, IMMT, IMP3, IMPDH2, INPPL1, IPO5, IPO7, IQGAP1, IST1, ITGA4, ITGA5, ITGB1, ITSN2, KARS1, KATNAL2, KCTD12, KDM1A,
KHDRBS1, KHSRP, KIDINS220, KIF2A, KIF2C, KIFC1, KLF16, KPNA2, KPNB1, KRI1, KRT1, KRT10, KRT16, KRT18, KRT19, KRT2, KRT6A, KRT8, LAD1, LAMA5, LARP1, LARP4, LARP4B, LARS1, LAS1L,
LDHA, LDHB, LGALS1, LIG3, LIN28B, LIN7C, LLGL2, LMNA, LMNB1, LONP1, LRPPRC, LRRC1, LRRC47, LRRC59, LSG1, LSM1, LSM14A, LSM14B, LSM2, LSM3, LSM6, LSM7, LUC7L, LUC7L2, LUC7L3,
LYAR, LYPLA1, LYZ, LZTFL1, MACF1, MACROD1, MACROH2A1, MAGT1, MAIP1, MAP4, MAP4K4, MAPK1, MARCKS, MARCKSL1, MARK2, MARS1, MATR3, MAZ, MBNL1, MCCC2, MCM2, MCM3, MCM4, MCM5, MCM6,
MCM7, MDH2, MDN1, ME2, MED1, MED12, MED13, MED14, MED16, MED17, MED23, MED24, MED27, MED4, MEMO1, METTL1, METTL16, METTL17, MGME1, MGMT, MICU1, MICU2, MIDEAS, MIF, MLF2,
MOGS, MORF4L2, MPG, MPHOSPH10, MPO, MRM1, MRPL11, MRPL12, MRPL15, MRPL16, MRPL18, MRPL19, MRPL22, MRPL40, MRPL41, MRPL44, MRPL45, MRPL48, MRPL9, MRPS12, MRPS14, MRPS15, MRPS16, MRPS17, MRPS18B,
MRPS18C, MRPS2, MRPS21, MRPS22, MRPS23, MRPS26, MRPS27, MRPS28, MRPS31, MRPS34, MRPS35, MRPS5, MRPS7, MRPS9, MRTO4, MSH2, MSH3, MSH6, MSN, MTA2, MTDH, MTFMT, MTHFD1, MTREX, MYBBP1A,
MYCBP2, MYH10, MYH9, MYL4, MYL6, MYLK2, MYO18A, MYO1C, MYO3B, NAA15, NAA38, NACA, NAP1L1, NAP1L4, NAPA, NARS1, NARS2, NAT10, NBPF8, NCAPD3, NCBP1, NCOA3, NDUFA10, NDUFA2, NDUFS1,
NDUFS3, NELFB, NELFE, NFATC2IP, NIPSNAP1, NME2, NMT1, NOA1, NOB1, NOC2L, NOC3L, NOC4L, NOLC1, NOM1, NONO, NOP14, NOP16, NOP2, NOP53, NOP56, NOP9, NPLOC4, NPM1, NQO1, NRIP1,
NSD2, NSUN2, NSUN4, NTPCR, NUCLEOLIN, NUDC, NUDT21, NUP133, NUP153, NUP155, NUP188, NUP205, NUP210, NUP214, NUP85, NUP93, NUP98, NUSAP1, NXF1, OBI1, PABPC1, PABPC1L, PABPC3, PABPC4, PABPC5,
PABPN1, PAFAH1B3, PAICS, PARP1, PARP2, PAXBP1, PBRM1, PBXIP1, PCBP1, PCBP2, PCM1, PCMT1, PDCD10, PDCD11, PDCD6IP, PDF, PDHA1, PECR, PEG10, PEG3, PELP1, PFDN2, PFKP, PFN1, PGAM5,
PGD, PHB2, PHF5A, PHGDH, PHIP, PI4KA, PICALM, PIK3R2, PIK3R4, PIN1, PIP4K2A, PKM, PKP3, PLCD3, PLEC, PLK1, PLOD3, PLRG1, PML, PMVK, PNN, PNO1, PNP, PNPLA6, POLD1,
POLDIP3, POLG2, POLR1A, POLR1C, POLR1G, POLR2A, POLR2B, POLR2C, POLR2D, POLR2E, POLR2H, POLR2I, POLR3A, POLR3B, POLR3C, POLR3D, POLRMT, POP1, POP4, POP5, PPA1, PPAN, PPIA, PPID, PPIG,
PPIH, PPIL1, PPP1CA, PPP1CB, PPP1CC, PPP1R10, PPP2R1A, PPP6R1, PPP6R3, PPT1, PRDX2, PRDX3, PRDX4, PRDX6, PREPL, PRKCI, PRKDC, PRKRA, PRMT1, PRMT5, PROSER2, PRP4K, PRPF19, PRPF3, PRPF31,
PRPF4, PRPF6, PRPF8, PRPH, PRRC2A, PRRC2C, PSMA1, PSMA3, PSMA4, PSMA5, PSMA6, PSMA7, PSMB1, PSMB2, PSMB6, PSMC5, PSMC6, PSMD1, PSMD11, PSMD12, PSMD13, PSMD2, PSMD3, PSMD9, PSME3,
PSPC1, PTBP1, PTBP3, PTCD3, PTGES3, PTPN11, PTPN23, PTRH2, PUF60, PUM1, PUM3, PUS1, PUS7, PYCR1, PYCR3, QARS, QKI, RAB10, RAB35, RAB5C, RAC1, RAC2, RACK1, RALY, RAMAC,
RAN, RANBP1, RAP1B, RAP2B, RARS1, RARS2, RASAL3, RAVER1, RB1, RBBP4, RBM10, RBM12, RBM12B-AS1, RBM14, RBM15, RBM17, RBM19, RBM22, RBM25, RBM26, RBM27, RBM28, RBM3, RBM34, RBM39,
RBM4, RBM42, RBM43, RBM47, RBMX, RBMXL2, RCC1, RCC2, RCN1, RCN2, RCOR2, RECQL, RFC1, RFC2, RFC3, RFC4, RIF1, RMDN3, RNASEH1, RNF2, RNMT, RPA1, RPA2, RPA3, RPF2,
RPL10, RPL10A, RPL11, RPL12, RPL13, RPL13A, RPL13AP3, RPL14, RPL15, RPL17, RPL18, RPL18A, RPL19, RPL21, RPL22, RPL23, RPL23A, RPL24, RPL26, RPL26L1, RPL27, RPL27A, RPL28, RPL29, RPL3,
RPL30, RPL31, RPL32, RPL35, RPL36, RPL36A, RPL36AL, RPL37, RPL38, RPL3L, RPL4, RPL5, RPL6, RPL7, RPL7A, RPL8, RPLP0, RPLP1, RPLP2, RPN1, RPP30, RPP38, RPS10, RPS11, RPS12,
RPS13, RPS14, RPS15, RPS15A, RPS16, RPS17, RPS18, RPS19, RPS2, RPS20, RPS21, RPS23, RPS24, RPS25, RPS26, RPS27, RPS27L, RPS28, RPS29, RPS3, RPS3A, RPS4X, RPS4Y1, RPS4Y2, RPS5,
RPS6, RPS7, RPS8, RPS9, RPSA, RPUSD2, RRBP1, RRP12, RRS1, RSL1D1, RTCA, RTCB, RTRAF, RUNX1, RUVBL1, RUVBL2, RXRB, S100A10, S100A7, S100A8, SAR1B, SARS1, SART1, SART3, SCAP,
SCN1A, SCRIB, SDAD1, SDCBP, SDHA, SDHB, SEC16A, SEC24C, SEC31A, SEC61B, SEPTIN7, SEPTIN9, SERBP1, SF1, SF3A1, SF3A3, SF3B1, SF3B2, SF3B3, SF3B4, SF3B5, SFPQ, SGPL1, SHMT2, SIN3A,
SIPA1L2, SIRT7, SLC1A3, SLC25A3, SLC25A42, SLC25A5, SLC27A2, SLC2A1, SLC3A2, SLC7A6, SLIRP, SLTM, SMARCA4, SMARCA5, SMARCC1, SMARCC2, SMC1A, SMC3, SMC4, SMCHD1, SMN2, SMTN, SMU1, SMURF2, SND1,
SNRNP200, SNRNP70, SNRPA1, SNRPB2, SNRPC, SNRPD1, SNRPD2, SNRPD3, SNRPE, SNRPF, SNU13, SNW1, SNX3, SON, SOX15, SPATS2L, SPRR1B, SPTBN1, SREK1, SRM, SRP14, SRP9, SRPRA, SRPRB, SRRM2,
SRRT, SRSF1, SRSF11, SRSF2, SRSF3, SRSF4, SRSF5, SRSF6, SRSF7, SRSF9, SSB, SSBP1, SSR1, SSR4, SSRP1, STAG1, STAT5B, STAU1, STMN1, STOM, STON2, STRAP, STRBP, SUB1, SUGT1,
SUMO1, SUMO2, SUPT5H, SYK, SYNCRIP, SYNE1, SYNE2, SYNGAP1, TAF15, TAGLN2, TARDBP, TARS1, TARS2, TBC1D15, TBL2, TCERG1, TCOF1, TCP1, TDRD5, TECR, TEX10, TFAM, TFB2M, TFIP11, TFPI,
TFRC, THBS1, THOC6, THRAP3, THUMPD1, TIA1, TIAL1, TJP1, TJP2, TLN1, TMEM109, TMEM214, TMPO, TNPO1, TOGARAM1, TOMM34, TOP1, TOP2A, TOX4, TP53, TRA2B, TRAP1, TRIM24, TRIM25, TRIM28,
TRIM29, TRIM56, TRMT112, TRMT2A, TRMT6, TRMT61A, TSLIG2, TSLIG3A, TSLIG3B, TSLIG3C, TSN, TSR1, TTC27, TTC9C, TTF2, TTLL12, TUBA4A, TUBB, TUBB4B, TUBB6, TUFM, TXN, U2AF1, U2AF2, U2SURP,
UBA52, UBAP2L, UBC, UBD, UBE2M, UBE2NL, UBL5, UBR4, UBR5, UCK2, UFL1, UHRF1, UPF1, USP10, USP39, USP7, UTP14A, UTP18, UTP23, UTP3, UTP4, UTP6, VAMP8, VAPA, VARS1,
VASP, VCAM1, VCL, VCP, VDAC1, VDAC2, VIM, VTA1, WDR12, WDR18, WDR33, WDR36, WDR6, WDR62, WDR74, WRNIP1, XAB2, XPO1, XPO5, XRCC1, XRCC5, XRCC6, XRN2, YARS1, YBX1,
YBX2, YBX3, YES1, YLPM1, YTHDF2, YWHAB, YWHAE, YWHAG, YWHAZ, ZC2HC1A, ZC3H11A, ZC3H15, ZC3H4, ZC3HAV1, ZCCHC3, ZCCHC8, ZFP91, ZFR, ZMYM2, ZNF326, ZNF787, ZRANB2, ZYX

Link: http://www.ncbi.nlm.nih.gov/gene/23481
